Gene set: hsa-miR-4750
Species: Homo sapiens
Database: Enrichr library TargetScan microRNA 2017
Set type: predicted targets of a microRNA
Resource: http://www.targetscan.org/

Genes (309):
TPRG1, DAPK3, HBM, VPREB1, EMILIN1, ATG16L2, GPSM1, ZNF250, ADARB1, ABTB3, MELTF, PSME3IP1, PIERCE1, MIB2, WDR45B, CAPN12, FBXL18, TNFRSF11A, ANTXR1, CITED4, MATK, SELENOI, METAP1D, IP6K1, GTPBP6,
KRT10, LRCH2, RUNX1, PRKAR1B, RABL6, GABRA2, SSH1, CDCA7, PODXL2, PFKFB3, FCGRT, MAPT, RASSF7, SLC16A3, RAPGEF5, CARD6, LINC02897, AWAT2, SLA, NLRC5, SYNRG, NCS1, VWA3B, PNMA8B, HLA-DOB,
TRIM62, CDC14B, ARFGAP1, DIO2, PAX2, PLEKHG4B, MAGI2, CACNA1I, CLXN, PRM2, KIAA0513, C1QTNF8, TSC1, UNC5A, PARVG, GPRIN1, UPK3BL1, MARVELD1, G6PD, CHERP, C1QL2, RNF125, IRS2, POLR2J2, ZNF467,
DHH, FOXL2, BATF2, XYLT2, KIF24, GPR153, SNX8, SLC7A6, RAB26, AGPAT3, CMIP, LHX5, SNCB, PLVAP, CXCR3, STK32B, BDH1, PIK3C2B, CTXN1, FEV, VXN, KDM7A, HSPA5, ICAM2, RAF1,
ZNF865, GGCX, EXOC3L4, PTPN1, AXIN2, CLSTN1, SHC1, HOXA4, CD300LD-AS1, ASCL4, TRAF3, PARP10, CPNE7, RAB31, HOOK3, CACTIN, SEMA6C, LCN2, GCDH, SHISAL1, GATA4, TENT4A, KCNG1, SCN4B, ADARB2,
H2BW2, TFDP2, ZNF704, CAMKK1, SBNO2, MYOD1, LRRC45, MFSD2A, CBX6, AAR2, IER5, KCNK2, TMPRSS3, GLB1L2, WDR33, CPLX1, VKORC1L1, OLFML3, MFAP5, COL9A3, ZC3H4, POMT2, POU3F1, H2AZ2, STIMATE-MUSTN1,
MASP1, ZNF707, LIPE, KRT80, ADISSP, LRP5L, MTCL1, DSC2, SH3PXD2A, APBB2, IDH3A, IL12RB1, NOS3, KIF1C, GNPTAB, COL5A1, TCL1B, HTRA3, SACK1H, KLHL25, NEUROD2, GPR88, MYO5A, FAM89B, C8orf82,
GYG2, PIEZO1, IGSF1, MUSTN1, CEND1, NLE1, APOL4, POLR2J3, GLS, CSNK1E, MYT1L, RASD2, IGDCC3, PDE1A, PSAPL1, PLA2G2F, TTBK1, TPPP, SRGAP2, FAM3C, UGT3A1, TXNDC16, C3orf62, LCNL1, AMIGO3,
PRR18, WDR86, ITIH5, COMMD3, KCP, INO80D, PAGR1, EGR3, NRL, HOXC11, HOXD3, DISP2, WWC2, ATG9A, MMAB, FOXP1, DPP6, NADK, NFIX, AKIRIN1, RP1L1, CPTP, DNAJC27, MOB3A, CDX2,
BLCAP, RFX1, LEPR, FHIP2B, TAB1, TYROBP, ATP9B, TLR6, ZFP36L2, TMEM259, ZNF618, ZNF764, ZSCAN10, SLC12A6, KCNAB3, ZFYVE1, USP31, PRDM15, SLC22A23, REXO1L1P, GJD3, ADCYAP1, TCF7L1, ELOVL7, TPCN1,
DCP1A, BRI3, UCN2, HNF1B, SDHAF1, ZNF747, ABR, LZTS1, VGF, STIMATE, TMEM43, PMP22, TEN1, GYPE, ARRDC5, GREM2, EGR4, TRIO, L1CAM, CBARP, SESN2, MCOLN1, TINAGL1, PEX10, CSK,
YWHAH-AS1, TLK2, PRSS22, TNS3, MECP2, ADCY9, COX19, EIPR1, AK1, EP400, TMEM160, MUC20, LGI3, ARHGAP23, ZBTB2, LINC03040, PRKN, ZNF445, SLC34A1, ST3GAL1, HIF3A, CELSR2, CDK5, TBC1D30, TRABD,
ARHGEF7, MKNK2, RAB11B, HEPACAM, COL4A3, NLGN3, CHRNG, TCEANC2, OTULINL
